Organism: Rattus norvegicus
Source: Gene Ontology annotations
Aspect: molecular function
Evidence codes: IEA electronic annotation; ISO sequence orthology

Genes annotated directly (1):
- Neurl4 (neuralized E3 ubiquitin protein ligase 4): enables, IEA; ISO

GO term: NAD+-dinitrogen-reductase ADP-D-ribosyltransferase activity
Catalysis of the reaction: NAD+ + [dinitrogen reductase] = nicotinamide + ADP-D-ribosyl-[dinitrogen reductase].
Identifier: GO:0030701
Synonyms: NAD-dinitrogen-reductase ADP-D-ribosyltransferase activity
Parent terms: is a pentosyltransferase activity
